Exocytosis: Vesicle Docking
Homo sapiens, Enrichr library Elsevier Pathway Collection

Set type: genes taking part in a curated pathway
Resource: http://www.transgene.ru/disease-pathways/

Genes (19):
- RAB11A (RAB11A, member RAS oncogene family)
- MYO5A (myosin VA)
- RAB8A (RAB8A, member RAS oncogene family)
- CDC42 (cell division cycle 42)
- MYRIP (myosin VIIA and Rab interacting protein)
- RAB10 (RAB10, member RAS oncogene family)
- VAMP8 (vesicle associated membrane protein 8)
- STX1A (syntaxin 1A)
- RAB27A (RAB27A, member RAS oncogene family)
- RAB13 (RAB13, member RAS oncogene family)
- STXBP3 (syntaxin binding protein 3)
- SNAP23 (synaptosome associated protein 23)
- RHOQ (ras homolog family member Q)
- SNAP25 (synaptosome associated protein 25)
- VAMP3 (vesicle associated membrane protein 3)
- RPH3A (rabphilin 3A)
- VAMP2 (vesicle associated membrane protein 2)
- RAB3A (RAB3A, member RAS oncogene family)
- STXBP1 (syntaxin binding protein 1)
